Transcription factor: ZNF131 (zinc finger and BTB domain containing 35)
Species: Homo sapiens
Database: ChEA3 tissue library, prostate
Content: genes co-expressed with the factor in samples of this tissue

Co-expressed genes (300):
WRN, ICE1, WDR70, RICTOR, ERCC8, ZC3H12B, ZNF718, ANKRD18B, DONSON, FRG1HP, KIF27, CASP8AP2, DNAJC21, STK4, FAM91A1, TAOK1, TMEM161B, VDAC1P8, ZCCHC7, LRP12, ANKRD18A, LINC00680, PAXBP1, CSNK1G1, CCDC162P,
SMC5, SMC6, ZNF23, CNTLN, ZNF560, MITF, MSH6, CEP57, ANKRD18CP, SMIM8, ZRANB1, AC011043.2, AC011841.1, FBXL13, PTAR1, LRRC37BP1, BMS1P2, NKAPP1, CCDC180, ZNF518A, LCORL, ERBIN, RP11-15B24.5, MOB1A, RP11-43F13.1,
METTL15, CREB1, ORC2, TMF1, BAALC, SUZ12P1, ZNF267, RIF1, POLK, DHX57, MTREX, PRTG, ALG1L2, GNB5, EHBP1, SUGT1, RPL23AP87, PEX1, ZNF141, RP11-815J4.6, POLR1HASP, ZNF529, ZNF839, USP37, HNRNPU,
TUNAR, ZNF229, OR2A9P, GS1-114I9.3, RP5-1059H15.1, ULK4P3, RP11-113D6.10, SMARCA5, CPLANE1, ATAD5, ZFP92, THOC1, DENND6A, ARHGAP11B, ZNF550, GXYLT1P4, ZNF573, EML4, CHRFAM7A, ZFR, ROCK1, HTR2A, ERCC6L2, UHRF2P1, CFAP47,
AC002429.5, MAP4K5, SCN9A, CTTNBP2NL, MCM9, ZNF234, UBXN8, SNX18P3, API5P2, PARGP1, MRPS30, PSG1, PAPOLG, TLK2, ZNF525, RPL7P52, ARHGAP42, CCDC171, LRRC37B, FUT4, BMS1P4, ULK4P1, SEC22B, CR848007.2, THAP12,
KCNJ13, ULK4P2, CCDC127, ZNF286B, SRP54-AS1, YES1, MTRF1L, YWHAEP7, HNRNPR, OTULIN, CTD-2012J19.1, ARHGAP5, HSD17B13, NIPBL, SLC25A51, ZNF566, CD99P1, DYRK2, ACOT6, CEP164P1, RP11-174O3.3, NR3C1, ALDH3B1, PA2G4P4, CCL27,
ZNF845, MIB1, ARHGAP28, CTXN2, MTRR, ZNF675, ACVR2A, CEP192, HACE1, RP11-477J21.2, PRELID2, ANXA2R, ZNF644, RP11-403F21.4, OBI1, ZNF572, NBPF3, CEP170, CCPG1, CEP78, ZNF85, LRTM3, ZFP90, BMS1P7, KCNQ3,
SIGLEC14, NBPF1, UBE2Q2P2, PHF3, ZFY, CLEC7A, ADCY10P1, DGCR5, AC000095.12, C2orf92, ZNF773, STX17, RP11-407P15.1, BDNF, GPSM2, XKR5, ZNF283, BBOF1, PRSS51, DDX52, DPY19L4, FOXD3, RP11-55J15.2, FAM161A, MED6,
MAP4K3, RP11-89K11.1, NNT, RP13-210D15.9, GOLGA2P2Y, RPS21P4, AC073464.11, ZNF839P1, CLEC19A, RP11-330M2.4, RP11-848P1.9, STXBP4, CDX1, RP11-392E22.9, ZNF345, RBM26, FAM86B3P, SEPTIN14P19, SPEF2, CTD-2666L21.1, DCP1A, OR2A1, TMEM260, RAB40A, DNAJB13,
L3HYPDH, KRT8P47, RP11-145E5.5, TPTE2, TMOD3, RP11-632K20.2, FBXO4, LINC00674, SPAAR, RP11-206L10.8, ZNF555, AKR1C8, FER1L5, AC016582.2, GNRHR, CHRNA5, ANOS2P, CPEB2, NIN, RP11-157L3.6, BMS1P1, INHCAP, ANKRD20A5P, ERCC4, RP11-697N18.3,
RP11-295P9.13, RP11-236F9.2, TMEM247, NCOR1P1, ADH1A, SLC71A3P, RP4-809F18.1, LRRC74BNL, TSSK1B, PNMA5, IFITM4P, ANKFN1, WAPL, EEF1DP2, RPL23AP51, ZNF154, VCPIP1, PLGLB1, ANKRD6, HSFY2, CTD-2313N18.7, MRPL42P4, SHQ1, ZNF512, GPR79P,
ZNF826P, CHIA, ZNF227, RP11-402G3.3, PPP1R2, CHD1, PGBD4P3, PLGLB2, RP11-23J9.7, DGKK, RP11-403I13.4, GS1-259H13.13, YTHDF3, SPTLC1P1, SPDYE18, RP11-141C7.2, SRSF12, RP11-392E22.5, RP11-215A19.2, CIBAR1, PRICKLE1, NPAT, IMPA1P1, PCDHA6, RP11-1223D19.1
